ER lumen protein retrieval receptor activity
Danio rerio, Gene Ontology annotations

Binding to an endoplasmic reticulum (ER) retention sequence, a short stretch of amino acids found in a protein that acts as a signal to retain the protein within the ER.

Identifier: GO:0046923
Synonyms: endoplasmic reticulum retention sequence binding
Parent terms: is a signal sequence receptor activity
Aspect: molecular function
Evidence codes: IBA biological aspect of ancestor; IEA electronic annotation; ISS sequence or structural similarity

Genes annotated directly (2):
- kdelr3 (KDEL endoplasmic reticulum protein retention receptor 3): enables, IEA; ISS; IBA
- kdelr2a (KDEL endoplasmic reticulum protein retention receptor 2a): enables, IEA; ISS; IBA
